Organism: Homo sapiens
Source: Enrichr library DisGeNET
Set type: genes associated with a disease
Resource: https://www.disgenet.org

Genes (50):
- ACSL4 (acyl-CoA synthetase long chain family member 4)
- AIP (AHR interacting HSP90 co-chaperone)
- AMMECR1 (AMMECR nuclear protein 1)
- ARX (aristaless related homeobox)
- ASXL1 (ASXL transcriptional regulator 1)
- ATRX (ATRX chromatin remodeler)
- BICD2 (BICD cargo adaptor 2)
- BRF1 (BRF1 general transcription factor IIIB subunit)
- CDKL5 (cyclin dependent kinase like 5)
- CHD4 (chromodomain helicase DNA binding protein 4)
- CPT2 (carnitine palmitoyltransferase 2)
- CRLF1 (cytokine receptor like factor 1)
- ECE1 (endothelin converting enzyme 1)
- EIF2S3 (eukaryotic translation initiation factor 2 subunit gamma)
- FIG4 (FIG4 phosphoinositide 5-phosphatase)
- GATA4 (GATA binding protein 4)
- GPR101 (G protein-coupled receptor 101)
- HDAC8 (histone deacetylase 8)
- HIVEP2 (HIVEP zinc finger 2)
- HUWE1 (HECT, UBA and WWE domain containing E3 ubiquitin protein ligase 1)
- INPPL1 (inositol polyphosphate phosphatase like 1)
- KCNE5 (potassium voltage-gated channel subfamily E regulatory subunit 5)
- KDM1A (lysine demethylase 1A)
- KIF1A (kinesin family member 1A)
- KIFBP (kinesin family binding protein)
- LAS1L (LAS1 like ribosome biogenesis factor)
- MYMK (myomaker, myoblast fusion factor)
- NR2F1 (nuclear receptor subfamily 2 group F member 1)
- OFD1 (OFD1 centriole and centriolar satellite protein)
- OTUD6B (OTU deubiquitinase 6B)
- PHF6 (PHD finger protein 6)
- PIGV (phosphatidylinositol glycan anchor biosynthesis class V)
- RETREG1 (reticulophagy regulator 1)
- RPL10 (ribosomal protein L10)
- RPS6KA3 (ribosomal protein S6 kinase A3)
- SCN9A (sodium voltage-gated channel alpha subunit 9)
- SLC12A6 (solute carrier family 12 member 6)
- SLC25A46 (solute carrier family 25 member 46)
- SLC39A13 (solute carrier family 39 member 13)
- SMARCAD1 (SNF2 related chromatin remodeling ATPase with DExD box 1)
- SNIP1 (Smad nuclear interacting protein 1)
- TCF4 (transcription factor 4)
- TRAPPC9 (trafficking protein particle complex subunit 9)
- TRIO (trio Rho guanine nucleotide exchange factor)
- UNC80 (unc-80 subunit of NALCN channel complex)
- USP9X (ubiquitin specific peptidase 9 X-linked)
- VAC14 (VAC14 component of PIKFYVE complex)
- VPS13B (vacuolar protein sorting 13 homolog B)
- WNK1 (WNK lysine deficient protein kinase 1)
- ZNHIT3 (zinc finger HIT-type containing 3)

Gene set: Tapering fingers (finding)
